# Cx3cr1

Organism: Mus musculus
Source: miEAA, miRTarBase mature

microRNAs (5):
- mmu-miR-3473d
- mmu-miR-532-3p
- mmu-miR-674-5p
- mmu-miR-484
- mmu-miR-3470a
